exocrine cell
Danio rerio, FishEnrichr library Anatomy GeneRIF

Set type: genes linked to the term through PubMed papers that mention both

Genes (10):
cftr, epas1b, jag1b, jag2b, leg1.1, lnx2a, lnx2b, nom1, nr5a2, ptf1a
